# GOBP_PEPTIDYL_TYROSINE_AUTOPHOSPHORYLATION

Organism: Homo sapiens
Source: MSigDB 2026.2.Hs, GO biological process

peptidyl-tyrosine autophosphorylation

Members (11):
- PTK2B (protein tyrosine kinase 2 beta)
- NRG1 (neuregulin 1)
- MAPK3 (mitogen-activated protein kinase 3)
- LTK (leukocyte receptor tyrosine kinase)
- NTRK1 (neurotrophic receptor tyrosine kinase 1)
- DDR1 (discoidin domain receptor tyrosine kinase 1)
- IGF1R (insulin like growth factor 1 receptor)
- ALK (ALK receptor tyrosine kinase)
- PDGFA (platelet derived growth factor subunit A)
- SRMS (src-related kinase lacking C-terminal regulatory tyrosine and N-terminal myristylation sites)
- PDGFRA (platelet derived growth factor receptor alpha)

Exact source: GO:0038083
